# chloride channel inhibitor activity

Organism: Sus scrofa
Source: Gene Ontology annotations
Aspect: molecular function
Evidence codes: IEA electronic annotation; ISS sequence or structural similarity

Binds to and stops, prevents, or reduces the activity of a chloride channel.

Genes annotated directly (1):
- CFTR (CF transmembrane conductance regulator): enables, IEA; ISS

Identifier: GO:0019869
Parent terms: is a ion channel inhibitor activity; is a chloride channel regulator activity
